Organism: Escherichia coli K-12
Source: Gene Ontology annotations
Aspect: biological process
Further genes annotated only to more specific terms: 402
Evidence codes: IEA electronic annotation

Genes annotated directly (2):
- bipA (50S ribosomal subunit assembly factor BipA): involved in, IEA
- dusC (tRNA-dihydrouridine(16) synthase): involved in, IEA

GO term: gene expression
The process in which a gene's sequence is converted into a mature gene product (protein or RNA). This includes the production of an RNA transcript and its processing, as well as translation and maturation for protein-coding genes.
Identifier: GO:0010467
Parent terms: is a macromolecule biosynthetic process
Child terms with annotated genes: DNA-templated transcription (78); RNA processing (124); protein maturation (91); protein biosynthetic process (122)
